Organism: Homo sapiens
Source: Enrichr library DisGeNET
Set type: genes associated with a disease
Resource: https://www.disgenet.org

Genes (9):
AGO2, ATP6AP1, CCN6, GLI3, HPD, NEUROD1, PTCH1, TCF4, VSX1

Gene set: Pallister-Hall syndrome
